# GCN4

Organism: Saccharomyces cerevisiae
Source: YeastEnrichr library PPI Hubs BioGRID 2018
Set type: interaction partners of the named gene

Genes (71):
- ITGB3
- RPN6 (proteasome regulatory particle lid subunit RPN6)
- SNF2 (SWI/SNF catalytic subunit SNF2)
- MCM6 (MCM DNA helicase complex subunit MCM6)
- EPL1 (Epl1p)
- CDC28 (cyclin-dependent serine/threonine-protein kinase CDC28)
- SWI1 (Swi1p)
- GCN5 (histone acetyltransferase GCN5)
- RPN10 (proteasome regulatory particle base subunit RPN10)
- SBP1 (Sbp1p)
- SKP1 (SCF ubiquitin ligase subunit SKP1)
- SRP54 (RNA-binding signal recognition particle subunit SRP54)
- SUA7 (transcription factor SUA7)
- MBF1 (multiprotein-bridging factor 1)
- SSN3 (cyclin-dependent serine/threonine protein kinase SSN3)
- SPT7 (SAGA histone acetyltransferase complex subunit SPT7)
- ADA2 (chromatin-binding transcription regulator ADA2)
- SRB2 (Srb2p)
- DHH1 (DExD/H-box ATP-dependent RNA helicase DHH1)
- PCL5 (Pcl5p)
- CCL1 (TFIIH complex kinase subunit CCL1)
- AHC1 (Ahc1p)
- NGG1 (histone acetyltransferase NGG1)
- SNF5 (Snf5p)
- STH1 (RSC chromatin remodeling complex ATPase subunit STH1)
- GAL11 (Gal11p)
- TRA1 (histone acetyltransferase TRA1)
- HEK2 (Hek2p)
- MED4 (Med4p)
- RPN11 (proteasome regulatory particle lid subunit RPN11)
- NAB2 (mRNA-binding protein NAB2)
- MED2 (Med2p)
- GCN2 (serine/threonine-protein kinase GCN2)
- PGD1 (Pgd1p)
- SNF6 (Snf6p)
- PHO85 (cyclin-dependent serine/threonine-protein kinase PHO85)
- PUF2 (Puf2p)
- RPO21 (DNA-directed RNA polymerase II core subunit RPO21)
- TAF1 (histone acetyltransferase)
- GLN3 (nitrogen-responsive transcriptional regulator GLN3)
- RAD6 (E2 ubiquitin-conjugating protein RAD6)
- NOP53 (Nop53p)
- MET31 (Met31p)
- YNG2 (histone acetyltransferase YNG2)
- SPT20 (Spt20p)
- END3 (End3p)
- TAF9 (chromatin modification protein)
- SRB7 (Srb7p)
- SSB2 (Hsp70 family ATPase SSB2)
- TAF14 (TATA-binding protein-associated factor TAF14)
- TAF13 (Taf13p)
- RPT5 (proteasome regulatory particle base subunit RPT5)
- SPT15 (TATA-binding protein)
- CDC48 (AAA family ATPase CDC48)
- TAF6 (TATA-binding protein-associated factor TAF6)
- SLF1 (Slf1p)
- RPC10 (DNA-directed RNA polymerase core subunit RPC10)
- YAF9 (YEATS domain-containing protein YAF9)
- CDC4 (SCF ubiquitin ligase complex subunit CDC4)
- SRB4 (Srb4p)
- TAF12 (Taf12p)
- MCM16 (Mcm16p)
- GCN4 (amino acid starvation-responsive transcription factor GCN4)
- COY1 (CCAAT displacement transcription factor COY1)
- ITGA2B
- ARP7 (Arp7p)
- RAP1 (DNA-binding transcription factor RAP1)
- SPT3 (transcriptional regulator SPT3)
- TAF5 (chromatin modification protein)
- SNF12 (Snf12p)
- PUF3 (mRNA-binding protein PUF3)
